GO term: tachykinin receptor signaling pathway
Species: Drosophila melanogaster
Database: Gene Ontology annotations
Description: A G protein-coupled receptor signaling pathway initiated by tachykinin binding to its receptor on the surface of a target cell, and ending with the regulation of a downstream cellular process. Tachykinin is a short peptide with the terminal sequence (Phe-X-Gly-Leu-Met-NH2).
Identifier: GO:0007217
Synonyms: tachykinin signalling pathway
Parent terms: is a G protein-coupled receptor signaling pathway
Aspect: biological process
Evidence codes: IDA direct assay; IEA electronic annotation; IMP mutant phenotype; ISS sequence or structural similarity

Genes annotated directly (4):
- NPFR (Neuropeptide F receptor): involved in, ISS PMID:10908591
- Tk (Tachykinin): involved in, IMP PMID:10801863; IDA PMID:17141920; IDA PMID:19022310
- TkR99D (Tachykinin-like receptor at 99D): involved in, IDA PMID:17141920; IEA
- TkR86C (Tachykinin-like receptor at 86C): involved in, IDA PMID:19022310; IEA; ISS PMID:10908591
